# ASCL4 (achaete-scute family bHLH transcription factor 4)

Organism: Homo sapiens
Source: ChEA3 tissue library, innate immunity
Content: genes co-expressed with the factor in samples of this tissue

Co-expressed genes (300):
RP11-79L9.2, MPP3, AAAS, RPL35AP32, ZFP82, HLA-DOB, CTD-2021A8.3, RP11-426L16.10, INPP4B, ACTG1P24, ANKRD55, GTF2IP23, RDM1, SNX19P2, FOXRED2, RP11-294C11.10, OR2G3, RP11-344N17.13, MRPS21P2, LARP7P4, OR4A46P, RP11-552J9.14, MRGPRE, CSN1S2AP, RP11-508N12.3,
RP11-44K6.5, RP11-346C16.6, FGFR3P5, RP11-208G20.3, COX7BP2, RP11-30L15.4, OR11J5P, LY6G6F, RP11-57A24.2, RP11-347C12.12, MKRN6P, RP5-1003J2.4, RP11-621H8.1, AC093166.1, BOLA2P3, PPY, MTND1P35, RPL7P29, CNN2P2, RP11-57G10.1, CTC-412M14.5, RP11-627K11.3, YWHAEP3, BNIP3P10, RP11-578F21.3,
MS4A8, C11orf16, LL22NC03-84E4.13, RP11-169K19.1, RARRES2P10, OR1N2, AC006499.3, AC125238.3, KRT18P40, COX5BP8, ZNF652P1, AF121897.4, RP5-827A12.2, RP11-98H4.4, RP11-15E1.6, RP11-928F19.3, AC007327.6, RP11-810H18.1, CTD-2272D18.2, CHAT, RP11-613H2.1, AC018442.1, RP11-90P5.1, RP11-120I21.3, UBE2V2P2,
RP11-927P21.12, TAS2R40, ADAM1A, CARD18, HSPE1P11, RPL7P31, RANP8, CCR9, RP11-32P22.1, XXBAC-B562F10.11, RP11-556O9.4, XIRP2, PDLIM1P1, ERVV-2, KCNJ18, RP11-813P10.1, STX8P1, KRT18P5, DNAJC19P4, MYO1H, RP11-471L13.3, OCM, TRBV8-2, RP11-59O2.1, PPP1R12BP1,
RPS21P1, ERICH5, RS1, RPL12P11, SEPTIN7P6, RPL6P7, ART2P, RP11-466C23.5, CT476828.11, CT476828.22, RP11-57C19.6, CTC-329H14.1, RP11-457K10.2, FTLP14, PRELID1P3, PTTG2, RPL7P52, GUCA1B, RP11-819M15.1, LAMTOR5P1, ZNF541, DCLRE1CP1, RP11-494K3.2, FP325317.1, SRP68P2,
PDZK1P1, CENPVL1, RP11-141O19.1, TRGJP1, TAS2R31, ZNF613, RP1-179N16.3, DUX4L34, RPS17P13, PMPCAP1, RP1-228P16.7, RP11-527L4.9, S100B, PCDHB19P, CCDC190, CTD-2345M20.2, RP11-324J13.3, RP11-449H3.1, RPL13P4, XCR1, CYCSP42, AKR1B1P7, RP11-381O7.3, ZNF14, KRT8P44,
BTF3P13, AC105402.3, ZNF676, PIK3R6, ZSCAN9, RP11-164H5.1, KRT8P26, ZNF433, CTD-2244C20.1, FBXO27, RPL23AP11, DOCK9, SAP18P3, CTB-31N19.2, RP13-638C3.6, CDH17, RP1-149A16.16, HLA-DQB2, GS1-257G1.1, GCSAM, NIFKP3, ATP5PBP1, RP11-501C14.7, MAP2K1P1, GUSBP4,
CUBNP3, RPS6KB1, FCF1P2, YIPF7, HMGN2P11, RAD51AP1P1, RP4-814D15.2, ADAMTS13, TGDS, RP11-5N19.3, TAF7L, ACTG1P14, RP11-467L19.8, RP11-126F18.2, LHX6, RP11-403F21.4, MTCYBP3, RPS23P6, NHLRC1, MTND4LP1, TASP1, RP11-454L9.2, NUTM2HP, RP11-798K23.5, RPL12P16,
RP11-972K6.1, RP11-313M3.1, SERINC4, RPL23AP46, GPR174, PAH, LRIT3, SMPDL3B, FAM110A, RPL5P17, FDPSP7, GPR82, RDH8, HOXB3, DUX4L27, FAM221B, RP11-170M17.2, CFAP20DC, KATNBL1P6, RP11-21G15.1, LGALS9C, UBE2V1P1, CLEC1A, AC073464.7, TIGD2,
PSMD8P1, RP11-574E24.3, PMS2P6, GPER1, RP11-325L12.3, OR8B2, RCC2P7, OR10AE1P, GBA1LP, THEMIS3P, RBP5, TPO, PRIMPOL, RPSAP5, RGPD3, NIP7P3, RPL23AP32, PFN1P4, CLDN19, BTF3P5, TRGV4, AC004967.7, RP11-332L8.1, DSCR8, GSTA9P,
RIMKLBP2, RP11-208G20.2, GAPDHP39, C19orf33, OR6K1P, LTB, USP10, SPMAP2, AC138649.1, HYDIN2, SMC1B, SIM1, SMIM18, RRH, FAAHP1, RSU1P2, RP11-236F9.2, CIP2A, ALPP, ZNF564, TRGV9, ITGA2B, TENT5B, ZNF611, LDHAP2,
ZNF763, ZNF705A, NBR2, RP5-867C24.1, NUTM2G, RP11-392E22.5, CCDC74A, RP11-407P15.1, STAB2, FDXACB1, POFUT3, SULT6B1, SPATA24, NDRG2, FLT3, RP11-259P15.4, TMEM156, ASTE1, FRMPD2, RP11-368M16.3, ST6GALNAC1, ANKRD20A1, AC243687.1, AC254944.1, TNRC18P3
